G protein-coupled receptor homodimeric complex
Nakaseomyces glabratus CBS 138, Gene Ontology annotations

A protein complex that contains two G protein-coupled receptors (GPCRs) of the same subtype. Formation of a GPCR homodimer may be important for the transport of newly formed receptors to the cell surface, and the function of the receptor.

Identifier: GO:0038038
Synonyms: G-protein coupled receptor homodimer; G-protein coupled receptor homodimeric complex; GPCR homodimer
Parent terms: is a G protein-coupled receptor dimeric complex
Aspect: cellular component
Evidence codes: IEA electronic annotation

Genes annotated directly (1):
- STE2 (alpha-factor pheromone receptor STE2): part of, IEA
